# Hirschsprung's disease

Organism: Rattus norvegicus
Source: Alliance of Genome Resources disease annotations
Evidence codes: IAGP association of genotype and phenotype; IEA electronic annotation; IEP expression pattern; IMP mutant phenotype

A megacolon that is characterized by a blockage of the large intestine due to improper muscle movement in the bowel.

Associated genes (27):
- Ache (acetylcholinesterase): marker via orthology, IEA based on ACHE (Hsa)
- Aebp2 (AE binding protein 2): implicated via orthology, IEA based on Aebp2 (Mmu)
- Cd14 (CD14 molecule): marker, IEP PMID:15117676
- Edn3 (endothelin 3): implicated via orthology, IEA based on EDN3 (Hsa); IEA based on EDN3 (Hsa), Edn3 (Mmu)
- Ednrb (endothelin receptor type B): implicated, IAGP (Ednrb<sl>) PMID:21915282; IAGP (Ednrb<sl>) PMID:22132166; IMP PMID:9739043; 3 more | implicated via orthology, IEA based on EDNRB (Hsa); IEA based on EDNRB (Hsa), Ednrb (Mmu)
- Erbb2 (erb-b2 receptor tyrosine kinase 2): implicated via orthology, IEA based on Erbb2 (Mmu)
- Gdnf (glial cell derived neurotrophic factor): implicated via orthology, IEA based on GDNF (Hsa); IEA based on Gdnf (Mmu)
- Gfra1 (GDNF family receptor alpha 1): implicated via orthology, IEA based on Gfra1 (Mmu)
- Gstm1 (glutathione S-transferase mu 1): implicated via orthology, IEA based on GSTM1 (Hsa)
- Gstm2 (glutathione S-transferase mu 2): implicated via orthology, IEA based on GSTM1 (Hsa)
- Gstt1 (glutathione S-transferase theta 1): implicated via orthology, IEA based on GSTT1 (Hsa)
- Hdac8 (histone deacetylase 8): marker via orthology, IEA based on HDAC8 (Hsa)
- Ihh (Indian hedgehog signaling molecule): implicated via orthology, IEA based on Ihh (Mmu)
- Itgb1 (integrin subunit beta 1): implicated via orthology, IEA based on Itgb1 (Mmu)
- Kit (KIT proto-oncogene receptor tyrosine kinase): marker via orthology, IEA based on KIT (Hsa)
- Med24 (mediator complex subunit 24): implicated via orthology, IEA based on med24 (Dre)
- Ngfr (nerve growth factor receptor): marker via orthology, IEA based on NGFR (Hsa)
- Nrtn (neurturin): implicated via orthology, IEA based on NRTN (Hsa)
- Ntrk1 (neurotrophic receptor tyrosine kinase 1): marker via orthology, IEA based on NTRK1 (Hsa)
- Pink1 (PTEN induced kinase 1): implicated via orthology, IEA based on Pink1 (Dme)
- Ret (ret proto-oncogene): implicated via orthology, IEA based on RET (Hsa), Ret (Dme), Ret (Mmu)
- Shh (sonic hedgehog signaling molecule): implicated via orthology, IEA based on SHH (Hsa)
- Slc2a1 (solute carrier family 2 member 1): marker via orthology, IEA based on SLC2A1 (Hsa)
- Sox10 (SRY-box transcription factor 10): implicated via orthology, IEA based on SOX10 (Hsa), sox10 (Dre)
- Stx1a (syntaxin 1A): implicated via orthology, IEA based on STX1A (Hsa)
- Wnt8b (Wnt family member 8B): implicated via orthology, IEA based on WNT8B (Hsa)
- Zeb2 (zinc finger E-box binding homeobox 2): implicated via orthology, IEA based on ZEB2 (Hsa)

Further genes annotated to more specific terms (2):
Kifbp, Mpz

Identifier: DOID:10487
Synonyms: aganglionic megacolon; colonic aganglionosis; congenital intestinal aganglionosis; congenital megacolon; Hirschsprung disease; Hirschsprungs disease
Parent terms: is a megacolon; is a Digestive System Abnormalities
Child terms with annotated genes: Goldberg-Shprintzen syndrome (1); Mowat-Wilson syndrome (1); PCWH syndrome (2); Waardenburg Syndrome Type 4 (3)
